Organism: Homo sapiens
Source: Enrichr library BioPlex 2017
Set type: proteins that physically interact with the named protein or belong to its complex
Resource: http://bioplex.hms.harvard.edu/

Genes (51):
- PCDH9 (protocadherin 9)
- NOMO1 (NODAL modulator 1)
- ANKRD27 (ankyrin repeat domain 27)
- DENND6A (DENN domain containing 6A)
- CLCN3 (Cl-/H+ antiporter 3)
- PTPRD (protein tyrosine phosphatase receptor type D)
- TRAPPC5 (trafficking protein particle complex subunit 5)
- UXS1 (UDP-glucuronate decarboxylase 1)
- VAMP3 (vesicle associated membrane protein 3)
- ZRANB3 (zinc finger RANBP2-type containing 3)
- CSNK1G3 (casein kinase 1 gamma 3)
- FBXO10 (F-box protein 10)
- RELT (RELT TNF receptor)
- OCRL (OCRL inositol polyphosphate-5-phosphatase)
- APPL1 (adaptor protein, phosphotyrosine interacting with PH domain and leucine zipper 1)
- VAMP2 (vesicle associated membrane protein 2)
- TRAPPC8 (trafficking protein particle complex subunit 8)
- EBP (EBP cholestenol delta-isomerase)
- AP3S1 (adaptor related protein complex 3 subunit sigma 1)
- AGBL5 (AGBL carboxypeptidase 5)
- ACP2 (acid phosphatase 2, lysosomal)
- DDX11L8 (DEAD/H-box helicase 11 like 8 (pseudogene))
- MAP2K7 (mitogen-activated protein kinase kinase 7)
- B4GALT5 (beta-1,4-galactosyltransferase 5)
- WDR44 (WD repeat domain 44)
- PTPRA (protein tyrosine phosphatase receptor type A)
- BMPR1A (bone morphogenetic protein receptor type 1A)
- AP3B1 (adaptor related protein complex 3 subunit beta 1)
- AP3D1 (adaptor related protein complex 3 subunit delta 1)
- DAGLB (diacylglycerol lipase beta)
- CERK (ceramide kinase)
- USP32 (ubiquitin specific peptidase 32)
- NOMO3 (NODAL modulator 3)
- CD320 (CD320 molecule)
- ZDHHC18 (zDHHC palmitoyltransferase 18)
- SNX17 (sorting nexin 17)
- TLCD4 (TLC domain containing 4)
- NDFIP1 (Nedd4 family interacting protein 1)
- TSR3 (TSR3 ribosome maturation factor)
- ARRB2 (arrestin beta 2)
- WDR11 (WD repeat domain 11)
- STX6 (syntaxin 6)
- FGFR1 (fibroblast growth factor receptor 1)
- LRP10 (LDL receptor related protein 10)
- RAB6B (RAB6B, member RAS oncogene family)
- RRAGB (Ras related GTP binding B)
- EHD4 (EH domain containing 4)
- PI4K2A (phosphatidylinositol 4-kinase type 2 alpha)
- HK3 (hexokinase 3)
- DIP2A (DIP2 acetate--CoA ligase A)
- RNF149 (ring finger protein 149)

Gene list: TPCN2
